PHD
Homo sapiens, Enrichr library Pfam Domains 2019

Set type: genes whose proteins contain a domain or belong to a family
Resource: https://pfam.xfam.org/

Genes (52):
PHF13, KDM5D, PHF19, PYGO1, KDM7A, TRIM66, CHD3, CXXC1, UHRF2, UHRF1, KMT2C, PHF8, PHF23, PHF3, PHF1, AIRE, KMT2D, CHD4, MTF2, PYGO2, PHF14, KDM5C, PHF10, SP140L, DPF3,
TRIM28, INTS12, DIDO1, PHRF1, PHF2, PHF21A, KMT2A, DPF2, TRIM33, BAZ2A, KAT6A, TRIM24, KMT2B, BAZ2B, BAZ1B, RSF1, PHF12, KDM5A, DPF1, KMT2E, TAF3, KDM5B, BPTF, CHD5, KAT6B,
PHF21B, BAZ1A
